Set: DNA Polymerase Activity (GO:0034061)
Species: Homo sapiens
Database: Enrichr library GO Molecular Function 2026
Set type: genes annotated to a Gene Ontology molecular function
Resource: http://www.geneontology.org/

Genes (23):
CHRAC1 DNTT POLA1 POLB POLD1 POLD3 POLD4 POLE POLE2 POLE3 POLE4 POLG POLH POLI POLK POLL POLM POLN POLQ PRIMPOL REV1 REV3L TERT
